Organism: Mus musculus
Source: miEAA, miRBase Seed family mature

microRNAs (1):
mmu-miR-5122

microRNA set: CGCGGGA
